Organism: Caenorhabditis elegans
Source: WormEnrichr library GO Molecular Function AutoRIF
Set type: genes linked to the term through PubMed papers that mention both

Genes (117):
- gsk-3 (Glycogen synthase kinase-3)
- unc-32 (V-type proton ATPase 116 kDa subunit a 1)
- nmy-2 (Myosin-11)
- cul-3 (Cullin family profile domain-containing protein;Cullin neddylation domain-containing protein;Cullin-3)
- atad-3 (ATPase family AAA domain-containing protein 3)
- fox-1 (Sex determination protein fox-1)
- elt-2 (Transcription factor elt-2)
- wapl-1 (WAPL domain-containing protein;Wings apart-like protein homolog 1)
- lsd-1 (Lysine-specific histone demethylase)
- rfl-1 (NEDD8-activating enzyme E1 catalytic subunit)
- tcc-1 (Ribosome-binding protein 1)
- wago-1 (Argonaute protein wago-1)
- air-2 (Aurora/IPL1-related protein kinase 2)
- pig-1 (Maternal embryonic leucine zipper kinase)
- hcp-3 (Histone H3-like centromeric protein hcp-3)
- egl-44 (TEA domain-containing protein;Transcription enhancer factor-like protein egl-44)
- dnj-13 (DnaJ homolog subfamily B member 13)
- slx-1 (Structure-specific endonuclease subunit SLX1 homolog)
- aspm-1 (Calponin-homology (CH) domain-containing protein)
- mus-81 (Crossover junction endonuclease MUS81)
- unc-116 (Kinesin heavy chain)
- gst-4 (Glutathione S-transferase 4)
- rpt-6 (26S proteasome regulatory subunit 8)
- kle-2 (Condensin-2 complex subunit kle-2)
- mrck-1 (Serine/threonine-protein kinase mrck-1;non-specific serine/threonine protein kinase)
- ahcy-1 (Adenosylhomocysteinase)
- ubxn-6 (UBX domain-containing protein 6)
- glo-1 (Ras-related protein Rab)
- mel-26 (Protein maternal effect lethal 26;Protein roadkill)
- smc-4 (Structural maintenance of chromosomes protein 4)
- lev-11 (Levamisole resistant protein 11;Tropomyosin;Tropomyosin isoforms a/b/d/f;Tropomyosin isoforms c/e)
- D1054.3 (SGS domain-containing protein)
- mec-12 (Detyrosinated tubulin alpha-3 chain)
- xpf-1 (DNA repair endonuclease XPF)
- mys-1 (Histone acetyltransferase Tip60 homolog)
- gen-1 (GEN1 Holliday junction resolvase homolog)
- unc-75 (RRM domain-containing protein)
- rde-12 (DEAD-box ATP-dependent RNA helicase rde-12)
- rde-1 (Piwi domain-containing protein)
- spr-5 (Lysine-specific histone demethylase 1)
- rab-10 (Ras-related protein Rab-10)
- mei-1 (Meiotic spindle formation protein mei-1)
- let-502 (Rho-associated protein kinase let-502)
- hsp-4 (Endoplasmic reticulum chaperone BiP homolog;Heat shock 70 kDa protein D)
- spo-11 (DNA topoisomerase (ATP-hydrolyzing);Meiotic recombination protein spo-11)
- vit-5 (Vitellogenin-5)
- adh-1 (Alcohol dehydrogenase 1)
- gpr-1 (G-protein regulator 1)
- gei-17 (E3 SUMO-protein ligase gei-17)
- ced-4 (Cell death protein 4)
- nduf-7 (putative NADH dehydrogenase)
- skn-1 (BZIP domain-containing protein;Protein skinhead-1)
- htz-1 (Histone H2A.V)
- mys-2 (Histone acetyltransferase)
- smo-1 (Small ubiquitin-related modifier)
- goa-1 (Guanine nucleotide-binding protein G(o) subunit alpha)
- par-3 (PDZ domain-containing protein;Partitioning defective protein 3)
- par-6 (Partitioning defective protein 6)
- enpl-1 (Endoplasmin homolog)
- let-526 (ARID domain-containing protein)
- ceh-18 (Homeobox protein ceh-18;POU domain protein)
- him-18 (SAP domain-containing protein)
- hsp-90 (Heat shock protein 90)
- ehn-3 (Zinc finger protein ehn-3)
- mei-2 (Meiotic spindle formation protein 2)
- dma-1 (LRRCT domain-containing protein)
- dpy-28 (Condensin complex subunit 1)
- klp-19 (Kinesin-like protein klp-19)
- ran-1 (GTP-binding nuclear protein ran-1)
- par-1 (Serine/threonine-protein kinase par-1)
- pph-5 (Serine/threonine specific protein phosphatases domain-containing protein;Serine/threonine-protein phosphatase 5)
- pkc-3 (Protein kinase C-like 3)
- lgl-1 (Lethal giant larvae homologue 2 domain-containing protein)
- drh-3 (Helicase ATP-binding domain-containing protein)
- lin-5 (Spindle apparatus protein lin-5)
- dpy-27 (Chromosome condensation protein dpy-27)
- swsn-4 (SWI/SNF chromatin remodeling complex core catalytic subunit swsn-4)
- cdc-42 (Cell division control protein 42 homolog)
- unc-23 (BAG domain-containing protein)
- fbf-2 (Fem-3 mRNA-binding factor 2)
- K07C5.2 (NADP-dependent oxidoreductase domain-containing protein)
- cdc-48.1 (Transitional endoplasmic reticulum ATPase homolog 1)
- slcr-46.3 (Proton-coupled folate transporter)
- egl-13 (HMG box domain-containing protein;Transcription factor egl-13)
- figl-1 (AAA domain-containing protein;Fidgetin-like protein 1;Spastin/Vps4 C-terminal domain-containing protein)
- chin-1 (Chimerin 2)
- tpxl-1 (TPX2 domain-containing protein)
- vit-2 (Vitellogenin-2)
- rho-1 (Ras-like GTP-binding protein rhoA)
- hecd-1 (E3 ubiquitin-protein ligase;E3 ubiquitin-protein ligase hecd-1)
- F15E6.3 (Glycine-rich cell wall structural protein)
- cul-2 (Cullin-2)
- unc-16 (JNK-interacting protein)
- maph-1.1 (Microtubule-associated protein homolog maph-1.1)
- egl-46 (Transcription factor egl-46)
- ergo-1 (Piwi domain-containing protein;Piwi-like protein ergo-1)
- htp-3 (HORMA domain-containing protein)
- dyf-1 (Tetratricopeptide repeat protein 30 homolog)
- cdk-1 (Cyclin-dependent kinase 1)
- let-418 (Protein let-418)
- mlc-4 (Myosin regulatory light chain)
- ceh-22 (Homeobox domain-containing protein;Homeobox protein ceh-22)
- utx-1 (JmjC domain-containing protein)
- atfs-1 (Stress activated transcription factor atfs-1)
- lig-4 (DNA ligase IV)
- klp-7 (Kinesin-like protein)
- mel-28 (Protein mel-28)
- sfa-1 (Branchpoint-bridging protein)
- mbk-2 (Dual specificity tyrosine-phosphorylation-regulated kinase mbk-2)
- ham-1 (Stork-head box protein ham-1)
- him-6 (RecQ-like DNA helicase blm-1)
- pgp-13 (P-GlycoProtein related)
- pgp-1 (Multidrug resistance protein pgp-1)
- eef-2 (Elongation factor 2)
- top-2 (DNA topoisomerase 2 top-2)
- icl-1 (Malate synthase)
- bub-1 (Mitotic checkpoint serine/threonine-protein kinase bub-1)

Gene list: ATPase binding (GO:0051117)
